GO term: negative regulation of stress-activated MAPK cascade
Species: Bos taurus
Database: Gene Ontology annotations
Description: Any process that stops, prevents, or reduces the frequency, rate or extent of signal transduction mediated by the stress-activated MAPK cascade.
Identifier: GO:0032873
Synonyms: down regulation of stress-activated MAPK cascade; down-regulation of stress-activated MAPK cascade; downregulation of stress-activated MAPK cascade; negative regulation of p38 MAPK signaling; negative regulation of p38 MAPK signalling; negative regulation of stress-activated MAPK signaling pathway
Parent terms: is a regulation of stress-activated MAPK cascade; is a negative regulation of MAPK cascade; is a negative regulation of stress-activated protein kinase signaling cascade
Regulates: negatively regulates stress-activated MAPK cascade
Aspect: biological process
Evidence codes: IEA electronic annotation; ISS sequence or structural similarity

Genes annotated directly (4):
- PPIA (peptidylprolyl isomerase A): involved in, ISS
- FOXM1 (forkhead box M1): involved in, IEA
- QARS1 (glutaminyl-tRNA synthetase 1): involved in, IEA
- MYC (MYC proto-oncogene, bHLH transcription factor): involved in, ISS
